Organism: Homo sapiens
Source: TFLink, small- and large-scale evidence

Targets (1696):
A2M AAMP AARS2 AASS ABCA4 ABCA5 ABCA6 ABCC10 ABCC3 ABHD12 ABHD2 ACAA1 ACACB ACADSB ACBD5 ACE2 ACKR2 ACKR3 ACOT7 ACOX1 ACOX2 ACOXL ACP2 ACSL5 ACSL6
ACSM1 ACSM3 ACTB ACTG1 ACVR1 ACY1 ACY3 ADAP1 ADARB1 ADARB2 ADD3 ADGRA3 ADH4 ADPRHL1 ADRA1D ADSS1 AFF3 AFG3L2 AFP AGAP3 AGBL2 AGMAT AGPAT3 AGT AGXT
AHCYL1 AHNAK AHSG AIFM2 AIG1 AJUBA AK6 AKAP1 AKAP13 AKAP8 AKR1D1 AKT1 AKT1S1 ALAS1 ALDH1A2 ALDH3A2 ALDH3B1 ALDH6A1 ALDOA ALG1 ALG11 AMBP AMDHD2 AMH AMOTL2
AMPD2 ANGPTL1 ANGPTL6 ANGPTL8 ANK2 ANKAR ANKRD1 ANKRD13A ANKRD13D ANKRD24 ANKRD65 ANKS4B ANXA2 ANXA9 AP1AR AP2A2 AP3M2 AP3S2 APOA1 APOA2 APOA5 APOB APOC2 APOC3 APOC4
APOL1 APOL2 APOL6 APOLD1 APTX ARG2 ARHGAP1 ARHGEF1 ARHGEF16 ARHGEF17 ARHGEF2 ARHGEF37 ARHGEF40 ARID1A ARID5B ARL5B ARLN ARNT ARRB1 ARRDC2 ARSB ASB1 ASB9 ASCC2 ASGR1
ASGR2 ASH2L ASPSCR1 ASTL ATAD2 ATAT1 ATF1 ATF3 ATF6 ATP1B1 ATP2A2 ATP6V0B ATP6V0D1 ATP6V1G2 ATP6V1G2-DDX39B ATP7B ATP8B2 ATXN7 AURKA AURKB AUTS2 AVPI1 AXIN2 AZIN1 B2M
B3GALT4 B3GAT3 B4GALT6 BACE1 BACH1 BAIAP2 BANF1 BATF BATF2 BAX BAZ2A BBC3 BBIP1 BBOX1 BCAM BCAT2 BCL2 BCL2A1 BCL3 BCL6 BCL9L BDH1 BFSP2 BHLHA15 BHLHE40
BIRC3 BKGD BMF BNIPL BOLA1 BPHL BPIFB2 BRCA1 BSCL2 BTBD19 BTG1 C11orf52 C11orf98 C12orf42 C12orf57 C18orf32 C19orf12 C19orf53 C1orf174 C1QTNF6 C2 C20orf204 C3 C4orf46 C6orf47
C8B C9 CA5A CAB39 CACNA1A CALD1 CAMK1 CAMK2D CAMK2N1 CAPG CAPN10 CAPZA1 CAPZA2 CARD10 CARHSP1 CASC3 CASP8 CASP9 CASTOR3P CATSPERD CAVIN3 CCDC106 CCDC107 CCDC121 CCDC124
CCDC142 CCDC159 CCDC163 CCDC167 CCDC187 CCDC192 CCDC47 CCDC57 CCDC86 CCDC9 CCDC90B CCL20 CCL3 CCN1 CCN2 CCND1 CCNL1 CCNT1 CCT7 CD19 CD22 CD2BP2 CD37 CD44 CD48
CD58 CD63 CD68 CD70 CD99 CDC14A CDC14B CDC42EP1 CDC7 CDH24 CDHR2 CDIP1 CDK11A CDK3 CDK4 CDK5 CDK5RAP1 CDK5RAP2 CDK6 CDKN1A CDKN2AIP CELSR1 CELSR3 CENATAC CENPQ
CEP112 CEP95 CERS2 CES1 CFAP298 CFAP298-TCP10L CFAP57 CFAP61 CFAP74 CFB CFDP1 CFLAR CHD1 CHD2 CHMP1B CHMP2A CHMP3 CHN2 CHPT1 CHST13 CHST15 CIC CIRBP CISD1 CITED2
CKS1B CLASP1 CLDN14 CLDN15 CLDN19 CLDN6 CLDND1 CLEC16A CLEC2D CLIC1 CLIC4 CLIC5 CLIP1 CLK3 CLK4 CLN8 CLU CMTM8 CNIH3 CNOT2 CNPY4 CNR1 COBLL1 COG1 COL16A1
COPS4 COPS7A COQ6 COQ8B CORO1C COX18 COX20 CPD CPLX2 CPOX CPPED1 CRAT CREB3L2 CREBRF CRK CRKL CRY1 CRY2 CSF3 CSKMT CSNK1A1 CSNK1D CSRNP1 CST5 CSTF1
CTDSP1 CTNND1 CTSA CTSB CTSS CUEDC1 CUL7 CUX1 CYB5A CYGB CYP27A1 CYP3A43 CYP4F12 CYP4F3 CYREN DAB2 DAGLB DBNDD1 DBP DCAF11 DCAF5 DCUN1D4 DDAH2 DDB2 DDC
DDIT4 DDX42 DDX5 DEAF1 DECR2 DENND10 DENND2B DENND3 DENND4A DEPP1 DGAT2 DGLUCY DHRS3 DHX33 DHX8 DIP2C-AS1 DIXDC1 DKK1 DLC1 DNAJB14 DNAJB2 DNAJB4 DNAJC25 DNAJC25-GNG10 DNASE1L3
DNPEP DOCK6 DOK4 DPAGT1 DPH3 DPM3 DPP3 DQX1 DR1 DRC4 DRC7 DRG2 DSP DTX1 DTX3L DUSP1 DUSP10 DUSP2 DUSP22 DUSP3 DUSP6 DVL2 DYNLT4 DYRK1B EARS2
EBI3 ECH1 EDEM1 EEF1A1 EEF1B2 EEF1G EEIG1 EEPD1 EFCAB12 EFNA1 EFNA5 EHBP1 EHBP1L1 EHD1 EIF1 EIF1AD EIF3D EIF4A1 EIF4A2 EIF4EBP3 ELL ELL2 ELOVL6 ELP3 EMC1
EMC9 ENC1 ENO3 ENOPH1 ENPP3 ENTPD2 ENTPD5 EPCAM EPHA2 EPHX1 EPN1 EPO EPOR EPS8L2 ERI2 ESCO1 ESPN ESRP2 ESYT1 ETF1 ETFA ETFDH ETNK2 ETV4 EVL
EXOC3L4 EXOSC6 F10 F12 F2 F7 FABP1 FADS2 FAM107B FAM13A FAM169A FAM186A FAM3B FAM81A FAS FBLN1 FBXL17 FBXL18 FBXL8 FBXO17 FBXO31 FCER2 FCHO2 FCHSD2 FCMR
FDX2 FEM1B FERMT3 FGA FGD4 FGFR4 FGG FGL1 FIGN FKSG59 FLOT1 FLT3LG FN1 FNBP1 FNDC3B FOSB FOSL1 FOSL2 FOXA2 FOXN2 FOXN3 FOXP1 FOXQ1 FSD1 FST
FTCDNL1 FTL FUOM FUT5 FUZ FXYD2 FYN G3BP2 G6PC1 GABARAP GABRE GALK1 GALT GAN GANC GATAD2B GATB GCA GCAT GCDH GCN1 GCNT1 GCNT2 GCSAM GDF15
GET1 GFER GGA3 GGCX GHRL GINS1 GINS3 GK GLMP GLS2 GLT8D1 GLTPD2 GMDS GMIP GMPPB GNAL GNB1L GNG4 GOT1 GPBP1 GPER1 GPI GPN1 GPNMB GPR160
GPR35 GPR55 GPRC5C GPT GPT2 GPX1 GRAMD2A GRB7 GREB1 GSDMD GSE1 GSTO1 GTF2F2 GTF2H2C GTF3C1 H2AC6 H2AC7 H2BC13 H2BC14 H2BC21 H2BC4 H2BC5 H4C1 HAAO HADHA
HADHB HAL HAMP HAVCR1 HBP1 HDAC5 HECTD3 HEG1 HELB HERPUD1 HES1 HES4 HEXA HGD HIBADH HIF1A HIVEP1 HIVEP2 HLA-DMB HLA-DPA1 HLA-DPB1 HLA-DRA HMGCL HMGXB3 HMOX1
HNF1A HNF4G HNMT HNRNPA1 HNRNPD HNRNPDL HNRNPF HNRNPH1 HNRNPK HPCAL1 HPD HPN HRCT1 HS3ST3B1 HSD17B11 HSD17B8 HSPA1A HSPA1B HSPA1L HSPD1 HSPE1 HSPE1-MOB4 HTT HYAL2 ICAM1
ICAM4 ID1 IDH1 IDI1 IER2 IER3 IFI30 IFI35 IFI6 IFIH1 IGF1R IGF2BP3 IGFBP1 IGHV3-21 IGLC2 IGSF23 IKBKG IKZF2 IKZF4 IKZF5 IL13RA1 IL1RN IL21R IL32 IL40
IL4R IL5 IL6ST IL7 ILK IMP3 INHA INHBE INO80B INO80B-WBP1 INO80C INPP1 IQCN IQGAP2 IQSEC3 IRAG2 IRF2 IRF2BP2 IRF2BPL IRF8 IRF9 IRS1 ISG15 ISL2 IST1
ITGAL ITGB1BP2 ITGB2 ITGB5 ITPKC ITPR2 ITPR3 IVL JAGN1 JAML JOSD1 JPH2 JUN KANK1 KANSL3 KARS1 KAT14 KAZALD1 KCTD10 KCTD11 KDM6B KDSR KIAA0319L KIAA1217 KIF21A
KIF26B KIFC3 KLC4 KLF10 KLF13 KLF6 KLHDC7A KLHL12 KLHL21 KLHL22 KRABD2 KRT18 KRT8 KRTAP3-1 KSR1 KYAT1 KYAT3 L3MBTL1 LARP1 LARS2 LATS2 LCAT LCK LDHA LDLRAD4
LEAP2 LGALS1 LGI4 LGR4 LGR5 LIME1 LIN52 LIN54 LINC02898 LITAFD LMNTD2 LMO7 LONP1 LONRF1 LONRF3 LPCAT1 LPCAT3 LPP LRIG1 LRMDA LRRC8A LSS LTB4R2 LTO1 LY86
LYRM7 LYSMD4 LZTFL1 LZTS3 MAB21L3 MAB21L4 MACF1 MAF MAFF MAFG MAFK MAN2C1 MAP1LC3B MAP1LC3B2 MAP2K3 MAP3K2 MAP3K8 MAPK6 MAPKAP1 MARCHF6 MARCHF8 MARCKS MARS1 MASP1 MAST3
MAZ MBD6 MBP MCF2L MCL1 MCM10 MDC1 MDK MDM2 MDP1 MED15 MED23 MED25 MED26 MEF2A MEF2C MEPCE MGLL MGRN1 MGST2 MIA2 MIA3 MID1IP1 MIDEAS MIDN
MIER1 MIMS1 MIR1915HG MISFA MIX23 MIXL1 MLEC MLLT10 MLLT3 MMP15 MMUT MOB3A MOB4 MOGAT3 MORN4 MOV10 MOV10L1 MPG MPND MPP1 MPST MRNIP MRPL2 MRPL24 MRPL34
MRPL46 MRPL53 MRPL55 MRPS27 MRPS31 MRPS7 MS4A1 MSANTD3 MSH4 MSH5 MTF2 MTFR2 MTHFD1L MTMR12 MTMR4 MTRF1L MTSS1 MTUS1 MUS81 MVB12B MX1 MXRA7 MYADM MYG1 MYH7
MYL12A MYL6 MYLK3 MYOM3 MYORG N4BP2L1 NAALADL1 NAB2 NAGK NAGLU NANOS3 NAPA NAPG NAT10 NAV2 NBL1 NBR1 NCAPD3 NCF2 NCOA4 NDEL1 NDRG1 NDUFA3 NDUFAF1 NDUFAF5
NDUFS1 NEDD4 NEDD4L NEK2 NEK7 NEK8 NELFCD NEMP1 NEURL2 NEUROG2 NFATC3 NFE2L2 NFE2L3 NFIA NFIC NFKBIA NFKBIE NFKBIL1 NFYA NGEF NHERF1 NHERF2 NHSL1 NIBAN2 NIBAN3
NKD1 NKPD1 NLRC4 NME6 NOL4L NOLC1 NOMO3 NOP16 NOSIP NOXO1 NPAS1 NPC1 NPM1 NQO1 NQO2 NR0B2 NR1D1 NR1H2 NR1H3 NR2F1 NR2F6 NR4A1 NR4A3 NRAS NREP
NRL NRP1 NRSN2 NRXN3 NSL1 NSMCE3 NSMF NSUN6 NT5M NUB1 NUCLEOLIN NUDC NUDT15 NUDT18 NUF2 NUP133 NUP93 NUTF2 NXN OARD1 OAS3 OBSL1 OCA2 ODC1 OGDH
OLFML3 OPN4 ORM1 OSBPL6 OSBPL9 OSER1 OSGIN1 OSMR OXNAD1 P2RX6 P3H2 PABPC1L PACRG PACSIN2 PACSIN3 PAH PALM2AKAP2 PAM16 PANK1 PANK2 PAOX PARN PARP10 PARP12 PARP2
PARP9 PARVG PASK PATL2 PBDC1 PC PCBP4 PCCB PCGF2 PCGF5 PCK1 PCK2 PCLAF PCSK9 PDE9A PDGFB PDGFRB PDLIM1 PDLIM2 PDSS1 PDXK PDZK1 PDZK1IP1 PER1 PERP
PES1 PFDN4 PGC PGF PGS1 PHF8 PHKB PHLDA1 PHLDB1 PHYH PICALM PIEZO2 PIGL PIK3R1 PIKFYVE PIM1 PIP4K2B PIPOX PKP4 PLA1A PLA2G6 PLAAT5 PLAU PLD1 PLEC
PLEK PLEKHB1 PLEKHG1 PLEKHG6 PLG PLIN2 PLK3 PLSCR4 PLXNB1 PLXND1 PNKD PNPLA2 POC1B POFUT3 POFUT4 POGLUT1 POLB POLDIP3 POLG POLG2 POLR1H POLR2A POLR2H POLR3D POMP
POR PPARA PPARGC1A PPCDC PPFIBP2 PPM1A PPP1R11 PPP1R15A PPP1R16A PPP1R37 PPP2R1B PPP4R3A PPT2 PPTC7 PRADC1 PRAP1 PRCC PRDX1 PREB PRKAG1 PRKN PRODH2 PROZ PRPF40A PRPF40B
PRR11 PRR5 PRR7 PRRG2 PRRT1 PRRT2 PRSS36 PRXL2A PSMC3IP PSMD14 PSMD9 PSME1 PSTPIP1 PTCH1 PTGDR2 PTP4A2 PTPA PTPN14 PTPN6 PTPRG PTPRH PTRH1 PTRH2 PUM2 PUS10
PWP1 PWWP3A PYGO2 QNG1 R3HDM2 RAB11A RAB17 RAB26 RAB30 RAB31 RAB37 RAB5IF RAB7B RAD17 RAD23A RALGPS2 RANGRF RAP1GAP RARA RASSF7 RBM23 RBM3 RBM4 RBMXL1 RBP4
RCAN1 RCC1 RCL1 REC8 REXO4 REXO5 RFFL RFTN1 RGL2 RGN RGS1 RGS20 RGS3 RGS5 RHBDF1 RHEX RHOH RIC1 RIGI RIMOC1 RIT1 RMDN2 RMI1 RMI2 RMP64
RNASEH1 RNF111 RNF128 RNF168 RNF19A RNF225 RNF38 RNF43 RNF6 RNH1 RNMT RO60 RPA2 RPAP1 RPH3AL RPL13A RPL23 RPL27 RPL27A RPL3 RPL4 RPL5 RPN1 RPRD1B RPS11
RPS14 RPS3A RPS7 RPS8 RPS9 RRAGA RRAS RRBP1 RTN4 RUSC1 RXFP4 RXRB S100A16 S100A2 S100P S100PBP SAFB2 SAMD4A SANBR SARDH SAT2 SAXO1 SBNO2 SCAMP3 SCAP
SCARA3 SCD SCNN1A SCNN1D SCO2 SCP2 SCRIB SCYL1 SDHAF3 SEC23A SEC61A2 SECISBP2L SECTM1 SEH1L SELENOO SELENOP SEMA3B SEMA4C SEMA4D SEPTIN10 SEPTIN8 SEPTIN9 SERGEF SERP1 SERPINA1
SERPINA11 SERPINA7 SERPINB1 SERPINB8 SERPINB9 SERPINE1 SERPINF1 SERPINF2 SERPING1 SERTAD2 SETD5 SF3A2 SFPQ SFXN3 SFXN5 SGK2 SH2D6 SH3BP1 SH3BP4 SH3D19 SH3GL1 SH3PXD2A SH3TC1 SH3YL1 SHANK2
SHBG SHFL SHOC2 SHQ1 SIAH2 SIRT4 SIX5 SKA2 SLAIN1 SLAMF1 SLC12A8 SLC13A3 SLC15A4 SLC16A3 SLC16A5 SLC20A1 SLC22A11 SLC22A23 SLC22A31 SLC23A1 SLC25A10 SLC25A22 SLC25A25 SLC25A33 SLC25A34
SLC25A36 SLC25A45 SLC25A47 SLC27A5 SLC2A1 SLC2A14 SLC2A4RG SLC30A1 SLC33A1 SLC33A2 SLC34A3 SLC35A2 SLC35B2 SLC38A2 SLC39A11 SLC39A7 SLC3A2 SLC43A1 SLC44A4 SLC45A4 SLC4A7 SLC50A1 SLC51B SLC5A9 SLC61A1
SLC6A12 SLC75A1 SLC7A11 SLC7A6 SLC9A1 SLC9A5 SLCO2B1 SLCO4A1 SLF2 SMAD6 SMAD7 SMARCA2 SMARCD2 SMC3 SMG1 SMG6 SMIM1 SMIM14 SMOX SNAP47 SNAPC5 SNORC SNRPG SNX24 SOAT2
SOCS1 SOD2 SORBS2 SORBS3 SORL1 SORT1 SOWAHC SOWAHD SP100 SP110 SP140L SP3 SP5 SPAG8 SPATA1 SPATA20 SPATS2L SPCS1 SPDYA SPHK1 SPN SPON2 SPPL2A SPRED2 SPRY1
SQSTM1 SRARP SREBF2 SRGN SSC4D SSTR5 SSUH2 ST3GAL1 ST3GAL6 ST6GAL1 ST6GALNAC6 STARD3NL STAT1 STAT2 STAT3 STAT5B STAT6 STK3 STK38L STK40 STRIP1 STX10 STXBP1 SUB1 SULT1A2
SULT2A1 SUMF2 SUN2 SYCE2 SYNPO2L SYNRG SYT8 TACSTD2 TAF15 TAF1D TAF9 TAFA5 TANK TAP2 TARDBP TARS1 TATDN2 TATDN3 TBC1D1 TBC1D10C TBC1D14 TBC1D16 TBC1D17 TBC1D22A TBC1D8
TBCB TBCD TBL1X TBX3 TCAF1 TCEAL1 TCF3 TCF7 TCIRG1 TCTN1 TEAD1 TEAD4 TENT5A TERF2IP TET3 TEX2 TF TFAP4 TFB1M TFEB TFF3 TFR2 TFRC TGFBI TGFBR2
TGFBR3 TGIF1 TGIF2 TGIF2-RAB5IF TGM5 THADA THAP8 THAP9 THPO TIGD2 TIMM13 TINAG TINAGL1 TJP1 TJP2 TK1 TLCD1 TLCD2 TLE6 TLR1 TM4SF5 TM7SF2 TMBIM1 TMC6 TMC8
TMCC1 TMCC3 TMCO6 TMEM123 TMEM127 TMEM140 TMEM141 TMEM150A TMEM150B TMEM177 TMEM179B TMEM184A TMEM223 TMEM230 TMEM250 TMEM256 TMEM256-PLSCR3 TMEM37 TMEM39A TMEM51 TMEM82 TMEM87A TMF1 TMPRSS3 TMPRSS6
TMSB4X TNC TNFAIP3 TNFRSF10B TNFRSF14 TNFSF14 TNIP2 TNS1 TNS2 TOB1 TOB2 TOM1 TOMM20 TOMM40 TOR1B TOR4A TP53INP2 TPRN TRADD TRAF2 TRAJ31 TRAJ34 TRAJ35 TRAJ44 TRAJ47
TRAJ49 TRAJ50 TRAJ7 TRAPPC6B TREML1 TRIB1 TRIB3 TRIM29 TRIM41 TRIM44 TRIM47 TRIM50 TRIM56 TRIM69 TRIP4 TRMT61A TRNP1 TRPV6 TSC22D1 TSKU TSPAN31 TSPOAP1 TSSC4 TTC16 TTC3
TTC31 TTC39C TTI2 TTLL4 TTR TUBA1B TUBB TUBB3 TUBGCP6 TUSC2 TUT1 TXNIP TXNRD2 TYW3 UBA2 UBA6 UBAC2 UBALD2 UBC UBE2C UBE2D2 UBE2G2 UBE2I UBE2Q1 UBE2R2
UBE2V2 UBE3B UBFD1 UCHL5 UEVLD UGDH UGGT1 UGT2A3 UGT2B10 UGT2B7 UHRF2 ULK4 UNC93A UPF2 UPP1 UQCRB UROD USE1 USF1 USF2 USF3 USP2 USP3 USP30 USP36
USP39 USP4 USP43 USP54 USP9X UTRN VAMP8 VAT1 VAV2 VDAC3 VEGFA VEZF1 VILL VMP1 VNN3P VPS13C VPS26B VPS28 VPS35L VPS45 VPS51 VSNL1 VWA7 WDPCP WDR18
WDR26 WDR37 WDR59 WDR6 WDR62 WDR74 WDR81 WDR90 WIPI1 WSB1 WSB2 WWC2 XPO6 XXYLT1 XYLT1 YAP1 YARS1 YBX3 YJU2 YTHDF2 ZBTB35 ZBTB38 ZBTB4 ZC3H10 ZC3H12A
ZC3H12D ZC3H4 ZC3H7A ZCCHC2 ZCCHC4 ZCWPW1 ZDHHC18 ZDHHC8 ZFAND3 ZFHX3 ZFP36L1 ZFR2 ZKSCAN8 ZMPSTE24 ZMYND11 ZMYND8 ZNF101 ZNF155 ZNF184 ZNF219 ZNF292 ZNF3 ZNF331 ZNF34 ZNF408
ZNF410 ZNF443 ZNF491 ZNF503 ZNF513 ZNF532 ZNF609 ZNF646 ZNF653 ZNF668 ZNF669 ZNF688 ZNF747 ZNF771 ZNF799 ZNF821 ZNHIT2 ZNRF1 ZPBP2 ZSWIM5 ZWILCH

Transcription factor: TSC22D4 (TSC22 domain family member 4)
